# long-chain fatty acyl-CoA dehydrogenase activity

Organism: Xenopus laevis
Source: Gene Ontology annotations
Aspect: molecular function
Evidence codes: IEA electronic annotation

Catalysis of the reaction: a long-chain 2,3-saturated fatty acyl-CoA + H+ + oxidized [electron-transfer flavoprotein] = a long-chain (2E)-enoyl-CoA + reduced [electron-transfer flavoprotein]. A long-chain fatty acid has an aliphatic tail containing 13 to 22 carbons.

Genes annotated directly (1):
- acadl.L (acyl-CoA dehydrogenase long chain L homeolog): enables, IEA

Identifier: GO:0004466
Synonyms: long-chain-acyl-CoA dehydrogenase activity
Parent terms: is a acyl-CoA dehydrogenase activity
